# hepatitis

Organism: Mus musculus
Source: Alliance of Genome Resources disease annotations
Evidence codes: IEA electronic annotation; TAS traceable author statement

A liver disease that is characterized as an inflammation of the liver.

Associated genes (32):
- Atp7b (ATPase, copper transporting, beta polypeptide): implicated via orthology, IEA based on Atp7b (Rno)
- Sell (selectin, lymphocyte): implicated via orthology, IEA based on Sell (Rno)
- Lipc (lipase C, hepatic type): implicated via orthology, IEA based on Lipc (Rno)
- Nthl1 (nth (endonuclease III)-like 1 (E.coli)): marker via orthology, IEA based on Nthl1 (Rno)
- Pdcd10 (programmed cell death 10): marker via orthology, IEA based on PDCD10 (Hsa)
- Met (met proto-oncogene, receptor tyrosine kinase): marker via orthology, IEA based on Met (Rno); IEA based on MET (Hsa)
- Cps1 (carbamoyl-phosphate synthetase 1): marker via orthology, IEA based on Cps1 (Rno)
- Ace (angiotensin I converting enzyme): marker via orthology, IEA based on Ace (Rno)
- Ogg1 (8-oxoguanine DNA-glycosylase 1): marker via orthology, IEA based on Ogg1 (Rno)
- Cxcl1 (C-X-C motif chemokine ligand 1): marker via orthology, IEA based on Cxcl1 (Rno)
- Cp (ceruloplasmin): marker via orthology, IEA based on Cp (Rno)
- Afp (alpha fetoprotein): marker via orthology, IEA based on Afp (Rno)
- Spp1 (secreted phosphoprotein 1): implicated via orthology, IEA based on SPP1 (Hsa)
- Golm1 (golgi membrane protein 1): marker via orthology, IEA based on GOLM1 (Hsa)
- Ifng (interferon gamma): implicated, TAS (Tg(APCS-Ifng)5Imeg) PMID:8290572
- Nos2 (nitric oxide synthase 2, inducible): marker via orthology, IEA based on Nos2 (Rno)
- Shc1 (src homology 2 domain-containing transforming protein C1): marker via orthology, IEA based on Shc1 (Rno)
- Cxcl2 (C-X-C motif chemokine ligand 2): marker via orthology, IEA based on Cxcl2 (Rno)
- Kit (Kit proto-oncogene receptor tyrosine kinase): marker via orthology, IEA based on Kit (Rno)
- Tsc2 (TSC complex subunit 2): marker via orthology, IEA based on Tsc2 (Rno)
- Krt18 (keratin 18): implicated via orthology, IEA based on KRT18 (Hsa)
- Trf (transferrin): implicated via orthology, IEA based on Tf (Rno)
- Otc (ornithine transcarbamylase): marker via orthology, IEA based on Otc (Rno)
- Fasl (Fas ligand): marker via orthology, IEA based on FASLG (Hsa), Faslg (Rno)
- F5 (coagulation factor V): marker via orthology, IEA based on F5 (Hsa); IEA based on F5 (Hsa), F5 (Rno)
- Slco1b2 (solute carrier organic anion transporter family, member 1b2): marker via orthology, IEA based on Slco1b2 (Rno)
- Il4 (interleukin 4): implicated via orthology, IEA based on Il4 (Rno)
- Abo (ABO, alpha 1-3-N-acetylgalactosaminyltransferase and alpha 1-3-galactosyltransferase): implicated via orthology, IEA based on ABO (Hsa)
- Tnf (tumor necrosis factor): implicated via orthology, IEA based on Tnf (Rno)
- Pdcd1 (programmed cell death 1): marker via orthology, IEA based on PDCD1 (Hsa)
- Plat (plasminogen activator, tissue): marker via orthology, IEA based on PLAT (Hsa)
- Vwf (Von Willebrand factor): marker via orthology, IEA based on VWF (Hsa)

Further genes annotated to more specific terms (217):
Lep, Dnase1, H2-Ab1, Il12a, Plau, Il21, Mir155, Cd68, Tlr4, Ifngr1, Fas, H2-Q10, Il2rb, Mir146, Keap1, H2-Q8, Lepr, Gpt2, Irf9, Mir223, Ifna9, Ifnab, Apoa1, Il27, Slc6a4,
Cd209e, Cpt1a, Isg15, Ahr, H2-Eb1, Cd1d2, C2, Xrcc1, Crp, Ifna2, Gstt1, Ccnd2, H2-Q7, Myd88, Itih4, Krt8, Mir107, Fgf15, Tlr9, Foxp3, Abcc2, Eftud2, Stat2, Ppp1r15a, Mx2,
Nlrp3, Kir3dl1, Jak1, Vegfa, Mx1, Ccr5, Usp18, Ifna7, Ifna1, Ctnnb1, Cyp2d9, Mbl2, Ifnar2, Il10rb, Stat3, Ang, Abca1, Ifna6, Tap1, App, Lrp1, Stat4, Nfkbia, Il1b, Ifna12,
H2-Q4, Ugt1a1, Ccl2, Cyp2d11, Cd163, H2-L, Gstm6, Ldlr, Ccnd1, Mir181c, Ccl4, Cd226, Gstm2, H2-Eb2, Il18, Irf5, Tnfsf13b, Cd274, Igf2, Ifna15, Apoe, Cldn1, Cyp2d26, Ang3, Cyp2d10,
Ugt1a6b, Grap2, Abcb11, H2-Q1, Nqo1, Ifnl2, Ca1, Il1rl1, Ido1, Hras, Cyp27b1, Srebf1, Cyp2d34, Zc3h12a, Il12b, Plaur, Sting1, Cyp2d22, Ctla4, H2-Aa, Prdm1, Klrc1, Slc11a1, Ang5, Aicda,
F2, Trem1, Adipoq, Aurka, Ppara, Icam1, Ccl12, Vdr, Ugt1a6a, Zfhx3, Gstm3, Prf1, Mpl, Nfkb1, Stat1, Ifna14, Map4k4, Ggt1, Lgals3, Ang6, Ca9, Cd209d, Cyp2d12, Adar, Mir122,
Ca2, Il13, Ncr1, Mthfr, Cd1d1, Cxcl10, Cd209a, Ccl3, Cd209c, Il10, Ccl5, H2-T23, Eif2ak2, Abcb1a, Eif2ak3, H2-Q2, Ddr1, Tgfb1, Kir3dl2, Klrk1, Itpa, Il33, Tert, Dock8, Ncr3-ps,
Ang4, Hmgcr, Nr0b2, Il2, H2-K1, Tlr2, Gstm1, Tnfaip3, Ccr3, Cemip2, Ptx3, Tlr3, Ifnl3, Cyp2d40, Ifna11, Myc, Prex2, Cyp2e1, Gpc3, Alb, Gpt, Agt, Nr1h4, Ang2, Ifnar1,
Abcb1b, H2-Q6, Slc10a1, Ifna4, Pdia3, Col1a1, Ifna16, Samhd1, H2-D1, Ifna13, Il6, Smad4, Tnfrsf1a, Cd209b, Akt1, Ifna5, Cyp7a1

Identifier: DOID:2237
Parent terms: is a liver disease
Child terms with annotated genes: alcoholic hepatitis (34); viral hepatitis (203); Chronic Hepatitis (33)
